Organism: Rattus norvegicus
Source: Reactome, Enrichment Map gene sets
Note: members projected from human orthologs

Genes (10):
- Cct6b (chaperonin containing TCP1 subunit 6B)
- Cct5 (chaperonin containing TCP1 subunit 5)
- Cct4 (chaperonin containing TCP1 subunit 4)
- Cct6a (chaperonin containing TCP1 subunit 6A)
- Cct8 (chaperonin containing TCP1 subunit 8)
- Cct3 (chaperonin containing TCP1 subunit 3)
- Cct7 (chaperonin containing TCP1 subunit 7)
- Sphk1 (sphingosine kinase 1)
- Cct2 (chaperonin containing TCP1 subunit 2)
- Tcp1 (t-complex 1)

Pathway: Association of TriC CCT with target proteins during biosynthesis
Identifier: R-RNO-390471.1
